Organism: Schizosaccharomyces pombe
Source: PomBase single-locus phenotype annotations

Genes whose perturbation gives this phenotype (4):
- mst1 (histone acetyltransferase, KAT5 family Mst1): mst1-L344S (amino_acid_mutation, Not assayed or wild type, Western blot assay) PMID:33723569
- pcn1 (DNA polymerase delta processivity factor): pcn1-35 (amino_acid_mutation, Not assayed or wild type, cell growth assay) PMID:10449724
- pdp1 (PWWP domain protein Pdp1): pdp1delta (deletion, western blot used in manual assertion) PMID:19250904
- set9 (histone lysine H4-K20 methyltransferase Set9): set9delta (deletion, western blot used in manual assertion) PMID:19250904

Further genes annotated to more specific terms (14):
bdf2 clr4 bdf1 mre11 med13 gcn5 med1 swi6 tor2 dis2 paf1 taz1 ubp8 leo1

Phenotype: normal histone H2A phosphorylation during vegetative growth
A cellular process phenotype observed in the vegetative growth phase of the life cycle in which histone H2A phosphorylation is normal. All histone H2A phosphorylation may be assayed, or phosphorylation of specific sites on histone H2A may be measured.
Identifier: FYPO:0002601
Parent terms: is a normal histone phosphorylation during vegetative growth
Child terms with annotated genes: normal histone H2A phosphorylation at centromere outer repeat during vegetative growth (1); normal histone H2A phosphorylation at subtelomeric heterochromatin during vegetative growth (1); normal histone H2A phosphorylation at mating type locus during vegetative growth (2); normal histone H2A phosphorylation during cellular response to ionizing radiation (1); normal histone H2A phosphorylation during cellular response to camptothecin (10)
